# uterine

Organism: Homo sapiens
Source: Harmonizome dataset GeneRIF Biological Term Annotations
Set type: biological term
Association: gene-biological term associations from literature-supported statements describing functions of genes
Measurement: association by literature curation

Genes (399):
ABCB1, ABCF2, ACTN1, ADA, ADAM15, ADAM17, ADH1A, ADM, ADRB2, AGER, AGTR2, AHR, AKT1, ALDH1A1, AMBP, AMH, ANG, ANO1, ANTXR1, ANXA6, APEX1, AQP1, AQP2, AQP5, AR,
ARF6, ARID1A, ARNT, ASCL1, ATAD3A, ATP6V0A2, AURKA, B3GNT2, BAX, BCL2, BET1L, BIRC2, BIRC5, BMI1, BMP2, BMPER, BMPR2, BRCA1, BRCA2, BSG, CASP3, CAV1, CCL2, CCL7, CCN1,
CCN3, CCND1, CCNE1, CCNL1, CD209, CD274, CD34, CD44, CD55, CD82, CDC25B, CDH1, CDH13, CDKN1A, CDKN1B, CDKN2A, CEACAM5, CEBPB, CGA, CGB3, CHEK2, CHST4, CLDN3, CLDN4, CMA1,
CNN1, COG5, COL1A1, COL2A1, COL3A1, COL5A1, COMT, CRH, CRHBP, CRHR1, CRHR2, CRP, CST3, CTAG1B, CTCFL, CTDSPL, CTNNB1, CTSB, CTSD, CTSG, CUX1, CXCL10, CXCL12, CXCL8, CYP17A1,
CYP19A1, CYP1A1, CYP1B1, DAPK1, DCN, DDX53, DEFA5, DEFB103B, DEFB4A, DIAPH1, DICER1, E2F1, EBAG9, EFEMP1, EFNB2, EGFR, EGR1, EGR2, ELAVL1, ENG, ENPP1, EPAS1, EPHB4, ERBB2, ERBB3,
ERCC1, ESR1, ESR2, ESRRA, ESRRB, ESRRG, ETS1, EWSR1, EZR, F2RL1, F3, FAM162A, FAP, FBLN5, FBXW7, FCGR3A, FGF2, FGF9, FGFR1, FGFR2, FGFR3, FH, FLT1, FOXP3, FSCN1,
FSHB, FST, GHR, GJA1, GPER1, GRB2, GRK2, GRN, GRPR, GSTM1, GSTT1, H2AX, HBEGF, HES1, HES5, HGF, HIF1A, HLA-C, HLA-E, HLA-G, HMGA1, HMGA2, HNF1A, HNF4A, HOPX,
HRG, HRH1, HSD17B1, HSD17B2, HSPB1, HSPB2, ICAM1, ID1, IDO1, IFITM1, IGF1R, IGF2BP3, IGFBP1, IL13, IL15, IL17A, IL18, IL1B, IL33R, IL6, IL6ST, INHA, INHBA, ITGA4, ITGA5,
ITGA6, ITGAV, ITGB1, ITGB3, JAZF1, KCNC4, KCNH2, KCNJ11, KCNJ8, KCNK2, KCNK4, KCNN3, KDR, KIT, KLF11, KLF13, KLF9, KLK10, KLK6, KLRK1, KRAS, LAMB1, LCN2, LEP, LGR4,
LIF, LRIG1, LUM, MAGEA11, MAGEA4, MAPDA, MAPK1, MAPK14, MAPK3, MCL1, MDM2, MED12, MEIS1, MGMT, MIR137, MIR200B, MIR217, MIR29B1, MIR363, MIR429, MIR4792, MIR490, MIRLET7A1, MKI67, MLH1,
MMP1, MMP2, MMP26, MMP3, MMP7, MMP9, MRC1, MTHFR, MTOR, MUC1, MUC16, MYC, MYOCD, NACC1, NCAM1, NCF2, NCOA3, NCR1, NCR3, NEWENTRY, NME1, NODAL, NOS3, NOTCH1, NPY,
NR2F2, NRAS, NTS, OXT, OXTR, P4HTM, PAEP, PAPPA, PARP1, PAX8, PCSK5, PDCD6, PDGFC, PDGFRA, PECAM1, PENK, PEPD, PGF, PGR, PHB1, PHB2, PI3, PIK3CA, PIK3CG, PLA2G6,
PLAU, PODXL, POU4F1, PPARD, PPP2R1A, PRDX2, PRKCA, PRKDC, PRKN, PRLHR, PSMB9, PTEN, PTGER2, PTGS2, PTHLH, PTPRC, PTPRR, PTTG1, RASSF1, RB1, RELA, REST, RHOA, ROCK1, RTN4,
RXFP1, S100A11, SELE, SELENBP1, SELL, SELP, SEMA3A, SERPINB3, SERPINE1, SFN, SIRT1, SLC28A1, SLC2A1, SLC8A1, SLIT2, SLPI, SNAI2, SOX1, SOX9, SPARC, SPHKAP, SPINK1, STAT3, STK11, STMN1,
SUZ12, TAC1, TACSTD2, TAGLN, TEAD1, TEK, TERT, TGFB1, TGFB3, THBD, THBS1, THBS2, TIMP1, TIMP2, TIMP4, TKTL1, TNF, TNFSF12, TNRC6B, TOP1, TOP2A, TP53, TP63, TPM4, TSC2,
TUBB3, TWIST1, TYMS, UCHL1, UCHL3, UCHL5, UCN, VCAM1, VCAN, VEGFA, VEGFC, VIP, VTCN1, VWF, WT1, WWTR1, XIAP, XRCC1, YWHAE, YWHAG, YY1, ZEB1, ZEB2, ZNF582
